# GOBP_T_HELPER_17_TYPE_IMMUNE_RESPONSE

Organism: Homo sapiens
Source: MSigDB 2026.2.Hs, GO biological process

T-helper 17 type immune response

Members (74):
LY9, CARD9, IL6ST, IL6R, IL17RE, PSMB2, PHB1, RC3H1, ASCL2, RORC, TRAF3IP2, PRKCQ, PSMB8, IL27RA, NOTCH1, ZC3H12A, PSMB10, ENTPD7, CD69, BRD4, EP300, IL17C, MALT1, PSMA2, JUNB,
IRF4, CLEC7A, NLRP10, IL17RB, SLAMF6, PSMB9, LGALS1, IL23R, FOXP3, STAT5A, PSMA7, JAK1, BRD2, PSMA6, NFKBID, PSMB1, IL23A, NFKBIZ, PSMB3, IL17RA, IL12RB1, CLEC6A, TBX21, IL17A, OPA1,
IL17F, PSMA3, IL17RC, MIR21, IL25, STAT3, IL17B, PSMA1, JAK3, SMAD7, TNFSF18, PSMA5, BATF, IL6, PSMB4, ARID5A, RORA, PSMA4, IL2, SOCS3, LOXL3, EPHB2, RC3H2, IL12B

Exact source: GO:0072538
